Organism: Mus musculus
Source: CellMarker 2.0
Tissue: Tongue
Condition: Oral Squamous Cell Carcinoma

Marker genes (5):
- Has1 (hyaluronan synthase 1): experiment (PMID 34759321)
- KT-14: experiment (PMID 34759321)
- S100a1 (S100 calcium binding protein A1): reported as S100; experiment (PMID 34759321)
- Tnr (tenascin R): experiment (PMID 34759321)
- Vcan (versican): experiment (PMID 34759321)

Cell type: Stromal cell, Tongue, Oral Squamous Cell Carcinoma
Cell Ontology: CL:0000499
Papers: Dietary palmitic acid promotes a prometastatic memory via Schwann cells. Nature 2021 (PMID 34759321)
